# Human enterovirus C118 2C

Organism: Homo sapiens
Source: Enrichr library Virus-Host PPI P-HIPSTer 2020
Set type: human proteins that interact, or are predicted to interact, with a virus or viral protein
Resource: http://phipster.org/

Genes (28):
SFN ANK2 NFKB1 TERF2 RUVBL1 TERF1 SRC YWHAB ATM YWHAZ YWHAQ TAP2 STAT1 YWHAG NOTCH4 YWHAH ILK VCP UBC ANKEF1 GRB2 TK1 NOTCH1 YWHAE STAT3
UBD RAD23B FN1
